Organism: Mus musculus
Source: Enrichr library MGI Mammalian Phenotype 2017
Set type: genes associated with a phenotype

Genes (41):
Abhd2, Ajuba, Arid5b, Brca1, Calr, Clasp2, Cspg4, Dock2, Ednrb, Ehd1, En1, Esr1, Fgf6, Gab1, Glrx, Hdac6, Icam1, Itga8, Itgb3, Kcnj6, Lmx1a, Map2k1, Muc2, Myh9, Nckap1,
Nckipsd, Pax5, Pitx2, Rapgef2, Robo4, S1pr2, Sgpl1, Sorbs3, Spart, Tns3, Tpbg, Traf4, Uhmk1, Vim, Was, Zfp950

Set: MP:0003091 abnormal cell migration
